# prostaglandin secretion

Organism: Rattus norvegicus
Source: Gene Ontology annotations
Aspect: biological process
Evidence codes: IEA electronic annotation; ISO sequence orthology; ISS sequence or structural similarity

The regulated release of a prostaglandin, any of a group of biologically active metabolites which contain a cyclopentane ring, from a cell or a tissue.

Genes annotated directly (4):
- Ptgs2 (prostaglandin-endoperoxide synthase 2): acts upstream of or within, ISO
- Nos2 (nitric oxide synthase 2): involved in, ISS; ISO
- Lep (leptin): involved in, ISS; IEA; ISO
- Abcc4 (ATP binding cassette subfamily C member 4): acts upstream of or within, ISO

Identifier: GO:0032310
Parent terms: is a prostaglandin transport; is a signal release; is a icosanoid secretion; is a lipid export from cell
